microRNA set: protein auto-ADP-ribosylation
Species: Homo sapiens
Database: miEAA, miRPathDB GO Biological process mature

microRNAs (1):
- hsa-miR-4799-5p
